Fatty acid degradation
Rattus norvegicus, miEAA, KEGG mature

microRNAs (2):
- rno-miR-107-3p
- rno-miR-34a-5p
